Organism: Mus musculus
Source: Gene Ontology annotations
Aspect: biological process
Evidence codes: IEA electronic annotation; ISO sequence orthology

Genes annotated directly (4):
- Bsg (basigin): involved in, ISO
- Tlr2 (toll-like receptor 2): involved in, ISO
- Tlr4 (toll-like receptor 4): involved in, IEA; ISO
- Ptger4 (prostaglandin E receptor 4 (subtype EP4)): involved in, ISO

GO term: positive regulation of matrix metallopeptidase secretion
Any process that activates or increases the frequency, rate or extent of matrix metallopeptidase secretion.
Identifier: GO:1904466
Synonyms: positive regulation of MMP secretion; up regulation of matrix metallopeptidase secretion; up regulation of MMP secretion; up-regulation of matrix metallopeptidase secretion; up-regulation of MMP secretion; upregulation of matrix metallopeptidase secretion
Parent terms: is a positive regulation of protein secretion; is a regulation of matrix metallopeptidase secretion
Regulates: positively regulates matrix metallopeptidase secretion
